TG(18:3(6Z,9Z,12Z)/18:0/18:3(9Z,12Z,15Z))
Homo sapiens, Harmonizome dataset HMDB Metabolites of Enzymes

Link: http://www.hmdb.ca/metabolites/HMDB52894
Set type: metabolite
Association: protein-metabolite associations by manual literature curation
Measurement: association by literature curation

Genes (34):
PNLIPRP2, MOGAT1, LIPF, APOA1, APOA5, PNPLA4, SLC27A1, LIPG, MTTP, PNLIPRP1, DGAT1, APOE, CPT1A, MGLL, P4HB, MOGAT3, PLB1, APOC3, CPT1B, PNPLA3, LIPC, PNLIP, LPL, APOB, CD36,
DGAT2, CETP, LIPA, MOGAT2, CES1, APOA4, CEL, CPT2, LIPE
